RU 38486
Homo sapiens, Probes & Drugs

Targets (8):
- AR (androgen receptor): biochemical pActivity 8.06
- ESR1 (estrogen receptor 1): biochemical pActivity 6.7
- ESR2 (estrogen receptor 2): biochemical pActivity 6.12
- NR3C1 (nuclear receptor subfamily 3 group C member 1): biochemical pActivity 8.96
- NR3C2 (nuclear receptor subfamily 3 group C member 2): biochemical pActivity 5.22
- PGR (progesterone receptor): biochemical pActivity 8.54
- PGRMC1 (progesterone receptor membrane component 1): biochemical pActivity 9.19
- THRA (thyroid hormone receptor alpha): biochemical pActivity 5.9
